KLK12 (Homo sapiens): relations recorded in MSigDB transcription factor motif sets

KLK12 has its expression controlled by JUN; LEF1; PAX4; PITX2.